# type I pneumocyte differentiation

Organism: Bos taurus
Source: Gene Ontology annotations
Aspect: biological process
Evidence codes: ISS sequence or structural similarity

The process in which a relatively unspecialized cell acquires specialized features of a type I pneumocyte. A type I pneumocyte is a flattened cell with greatly attenuated cytoplasm and a paucity of organelles.

Genes annotated directly (1):
- NFIB (nuclear factor I B): involved in, ISS

Identifier: GO:0060509
Synonyms: membranous pneumocyte differentiation
Parent terms: is a lung epithelial cell differentiation
